Disease: orofacial cleft 15
Species: Rattus norvegicus
Database: Alliance of Genome Resources disease annotations
Description: An orofacial cleft that has material basis in mutation in the DLX4 gene on chromosome 17q21.
Identifier: DOID:0080408
Synonyms: DLX4-RELATED CONDITION; OFC15
Parent terms: is a orofacial cleft
Evidence codes: IEA electronic annotation

Associated genes (1):
- Dlx4 (distal-less homeobox 4): implicated via orthology, IEA based on DLX4 (Hsa)
